Gene list: PS(18:3(9Z,12Z,15Z)/20:3(8Z,11Z,14Z))
Species: Homo sapiens
Database: Harmonizome dataset HMDB Metabolites of Enzymes
Link: http://www.hmdb.ca/metabolites/HMDB12415
Set type: metabolite
Association: protein-metabolite associations by manual literature curation
Measurement: association by literature curation

Genes (39):
CAVIN3 TRIP10 PLA1A PISD SCIN ATRX DGKB MFGE8 CPNE1 JMJD6 MOGAT2 ATP8A1 INPPL1 PIK3C2A CAVIN2 FNBP1L SERINC4 SERINC1 FNBP1 PLSCR1 CXCL16 PLSCR5 DGKA PTDSS1 SCARB1
PLA2G10 PLSCR3 CPNE6 DGKD SMPD4 PLSCR4 PLSCR2 ANXA9 PRKCA SMPD3 PTDSS2 DGKG PLCD3 SERINC5
